Kat2a (K(lysine) acetyltransferase 2A)
Mus musculus, TransmiR v3, literature

Activated microRNAs (3):
- mmu-mir-124-1: PMID 25306109
- mmu-mir-124-2: PMID 25306109
- mmu-mir-124-3: PMID 25306109
